microRNA set: positive regulation of histone H4 acetylation (GO:0090240)
Species: Homo sapiens
Database: miEAA, GO Annotations indirect mature

microRNAs (9):
- hsa-miR-1226-3p
- hsa-miR-124-3p
- hsa-miR-125b-5p
- hsa-miR-145-5p
- hsa-miR-21-5p
- hsa-miR-29a-3p
- hsa-miR-330-5p
- hsa-miR-335-5p
- hsa-miR-455-3p
